Set: PMC9338292-41467 2022 32098 MOESM7 ESM.xlsx-AFF1 Down-Supplementary Data4 Genes Differentially Expressed With AFF1 Or AFF4 Knockdown
Species: Homo sapiens
Database: Enrichr library Rummagene signatures
Study: PMC9338292
Set type: gene sets mined from supplementary tables of open-access papers
Resource: https://rummagene.com/

Labelled down (1206):
BARD1, ATAD5, LTB4R2, PLK4, XYLB, CNTRL, RUVBL1, DZIP1, CDC6, SACK1D, SGO1, NKX3-1, KNTC1, KLHL13, MPHOSPH9, NCAPD2, RAVER1, TEDC2, HSPA2, INCENP, DDN, JMJD7, NPM3, DONSON, BRIX1,
C1QBP, SLC37A4, TSPAN4, ARHGAP19, RAD51AP1, ZNF367, BAG2, CENPQ, FAM229B, LRRC8C, SH3BP1, NUDCD2, EIF3B, POLR1A, ARL13B, CSE1L, NOP16, BIRC5, FAAP24, CAMKK1, E2F1, KIF18B, GAS2L3, GPR3, RBL1,
NASP, ITGB3BP, RIN1, CEP55, UBR7, G6PC3, CNTNAP1, MRPL11, ATAD2, NOTCH1, RRP15, KIF4A, DOCK2, KIF22, ERLIN1, JAG2, AMIGO2, BUB1B, RECQL4, GPR63, FGFBP1, CDC7, NUSAP1, CSNK1G2, CD320,
ZDHHC8, CCDC138, MTARC1, TAF8, B3GALNT1, NEK2, GNG2, ELP5, NUP155, TRAF3IP2, COQ4, TRIM59, MCM8, ASPM, TMEM161A, SRM, TMEM39B, GINS4, IKBIP, CLCA2, TEX261, LTB4R, HSPE1, PELP1, PYCR3,
NUDT15, SUV39H1, NHP2, TACC3, SLFN13, SLC47A1, SF3A3, EARS2, SAAL1, POLR1G, LONP1, SLC8A1, LYAR, CEP152, DDX11L8, CGAS, SLC19A1, CASP1, HAS3, DNAJC9, FAM13A, DHFR, RPGR, PMPCA, PFKL,
DHRS13, PYGO1, RNPEP, TMEM237, AURKB, RRS1, S1PR5, PHF19, NOLC1, TMPO, IGFBP6, FOXM1, PAICS, METAP1D, PRIM2, GUSB, ZNF395, RAB36, AGMAT, EREG, DNMT1, SFI1, PLTP, HTRA1, REXO1,
THBS2, MRTO4, FBF1, CCDC77, ALG10, PSRC1, PAG1, GAS1, OAS2, RFC5, LRP8, JAM3, WDR12, CUL9, PES1, TUBAL3, RHOT2, TAF1A, QTRT2, RIBC2, TENM2, ARL2, CFAP263, AURKA, TCOF1,
DOCK11, CDCA2, LIG3, PAQR8, RFX2, DKC1, ZGRF1, FBXO27, RGS14, RAD54B, RPL39L, ZWINT, TCEA3, TONSL, NUCKS1, ADAMTS15, FAR2, TRERF1, CLN6, GLDC, SRSF2, RRM2, UNG, NIP7, MIPEP,
BOC, NUCLEOLIN, NRP2, FAM161A, RABEPK, FEZ1, EEF1E1, MTBP, PTPRG, PLCB3, NUDT1, LFNG, RAPGEFL1, GINS3, THOC6, FANCE, FIGNL1, TARS2, CDC45, TIPIN, SORL1, PRKCQ, HMGN2, HAUS6, DNAAF3,
TFPI2, TELO2, TMEM74, DARS2, TSEN2, NGFR, RAD51, YDJC, SPAG5, EXOSC8, KIF18A, IVNS1ABP, ADSL, SIVA1, PEX3, ANKRD2, ANKLE1, SLC25A10, UBXN11, GLYCTK, FABP5, POLR1F, TWNK, SHMT1, CCDC150,
PTTG1, INTS1, CDCA5, CCNF, RPA3, SNRPF, NOC3L, CPNE7, DLX1, HMMR, NUDT11, TSPAN5, CKMT1A, CDK4, FGFR3, DDX21, PDPR, MRPL3, CYP2J2, ARHGEF39, ORC1, CEP126, SLC16A9, HNRNPA1L2, BORA,
BCS1L, AK4P3, HNRNPA1L3, DENND2A, UBIAD1, CENPE, CCDC74B, SUPT16H, MOCS2, PA2G4, HAUS7, ADCY3, ACSS1, CEP128, SLC25A5, FOXRED1, ILF3, GJB2, BRCA2, USP1, OIP5, EMC1, POLE, RHNO1, ABHD10,
PDCD2L, ANLN, OSGEPL1, PSIP1, SACK1C, NPHP4, HR, LIG1, POC1A, PKMYT1, WDR4, FARSB, DHRS4, IFRD2, RPL8, TRAF7, DHFR2, GPX2, ATG4C, DPH5, TREM2, TMEM201, SLC47A2, TTK, SPDL1,
CYP1B1, SCFD2, ZRANB3, PPP1R14A, EBPL, AKAP7, WBP11, RILPL2, ATIC, TNS1, PMS1, UHRF1, RRP9, ZFP42, CCDC184, ARHGAP25, DPCD, ZBED3, JAG1, MED30, PTPRZ1, BANF1, PRKCA, SCARA3, GEN1,
CKS2, MAPDA, ITPK1, TOP1MT, ROBO1, NPM1, PRMT3, PSTPIP1, TOP3A, KIF23, IMP4, ISL1, SARS2, NXT1, KITLG, TRDMT1, XRCC2, PPARGC1B, CENPN, NLE1, MOCS1, CFAP119, IMPDH2, CNTLN, TUBGCP3,
PFKFB3, OSGEP, PARP1, CTDNEP1, THAP12, TMX1, HYLS1, TROAP, ABCB6, LAMA1, POLE2, TEX10, PRR11, PRPS2, AUTS2, SNCA, FBXO5, SLC25A22, SHMT2, TTF2, PPAT, RAB3IL1, BDH1, DHODH, DTL,
RBFA, SPATA6, SNRPD1, YEATS4, URB2, AK4, TPX2, FBXO4, MIS18BP1, HNRNPM, DBF4, SMC4, TOR3A, CHTF18, PLIN4, RADX, MRE11, IL1A, CHST10, HJURP, RFT1, PSMG4, SLC29A1, WDHD1, PDLIM2,
PRSS23, LARGE2, PNPO, PAK1IP1, FBRSL1, RFC2, CENPU, PDGFA, PLD6, MELK, CENPO, MASTL, GCAT, NUBPL, SSBP4, PRMT7, TMEM204, MCM10, HPRT1, NOB1, SRGAP3, LEF1, KIF11, ZNF488, TGFBI,
GART, KIF2C, ITGA4, DLL1, HAUS1, NCAPH, CALML3, SMIM10L2B, COL7A1, SULT1A1, ADCK5, CTRL, GGH, NMU, BZW2, TNFRSF8, ADAMTSL1, POLA1, MACROH2A2, FANCI, TSR1, NUP35, ACD, SCN2A, CD1D,
SPNS1, POGLUT3, CCNB2, WDR43, NHLH2, LRFN1, LMNB1, FEN1, HSPD1, GMNN, CCDC86, CPAP, DEK, DEPDC1, MANEA, DHRS4L1, NEFH, BUD13, IGFLR1, ORC6, THYN1, DNAAF5, FANCB, ZBTB24, TYMS,
SOX2, CEP83, MMS22L, PRMT1, HAUS5, PIGW, SKA3, DDX39A, TFDP1, POLR1B, PLCD4, FGFR4, MYBL2, CCDC61, TMEM123, CIT, ESPL1, PFKM, PGAM5, ARHGDIB, KIF20B, RPL22L1, NSMCE4A, KICS2, MAD2L1,
MRM1, MCM7, GINS2, EEF2K, NUP160, PUM3, DIAPH3, DDB2, ENTR1, HAUS4, GLB1L3, NDC80, NPRL3, NEMP2, CPS1, KIF24, SPICE1, STOM, PTGS2, CENPH, KLRG2, FANCM, EPAS1, IL7R, AQP3,
CPNE1, RNASEH2B, MCOLN2, CHAF1A, GLI1, ARHGAP11A, PRDM5, TMEM38B, AKR1C4, TTLL7, MCM4, SNAI2, HEATR1, IMPA2, MYBBP1A, SLC3A2, ALDH7A1, MLEC, MPP1, NUDT6, MRPL13, CAND2, MARS2, HIC1, LRIG1,
LPAR3, SKA1, ACADVL, EME1, MLH1, PABPC4L, RRP12, PIAS2, MRPL12, MBOAT1, NOP2, SCN4B, PDK1, MRAP2, TRIB2, ANGPTL2, GTF3A, PROB1, PPAN, UTP20, ANKS6, NSD2, RBMX, NUP93, USP13,
BLM, DYRK3, TTC27, ALG10B, HENMT1, NEIL3, PCLAF, PRR7, CDC20, SCPEP1, CYB5D1, RTN4RL1, IRAK1BP1, GTSE1, CENPM, BCL2L12, WDR90, ALDH1B1, RACGAP1, EFTUD2, MORN1, BCKDHA, AMPD2, DSCC1, NARS2,
IPO4, CYP27B1, NUF2, HPDL, PADI3, ATAD3A, CDC25B, NOP56, ADAT2, PEG10, DHRS4L2, ADORA2B, ODF2, UTP15, CPVL, CCDC34, MCCC2, PLCH2, PKN3, HOXA7, MRPS25, MRPL1, REXO5, KIAA0930, RUVBL2,
HNRNPAB, PLK1, SASS6, PABIR2, NUDT5, MLST8, CCDC8, ALDH3A1, CGREF1, DNA2, FAM167A, MCM5, RARA, LMNB2, APEH, AKR1C3, SGO2, DUSP9, SIGMAR1, UCHL1, SLC7A4, SLC27A5, HSPA4L, EBNA1BP2, TK1,
CHERP, TRAIP, VSNL1, TRIM47, AUNIP, PCSK9, CHEK1, CDCA7, CENPK, POLQ, GMPS, ATAD3B, FAM216A, MNS1, EOMES, PLCB2, DPYSL3, HAS2, AGPAT5, SLC25A19, MYO19, RASL10B, OXCT1, RAD18, CENPS,
TUBE1, NUP37, IDH2, COQ3, EXO1, LAS1L, FST, CCNA2, GAL3ST4, EDARADD, TEDC1, PLEKHA4, QRFPR, F12, THOP1, SNX5, CDT1, PTPN22, SPATA33, UCHL5, COL3A1, VRK1, VDR, IL12RB2, HS6ST2,
HSP90AA1, INKA1, CYBRD1, WDR3, CHPT1, WDR62, EVA1C, HMGB1, STOML2, RUMY1, NUDT21, RMI2, SLC43A3, BRI3BP, BRCA1, ZNF880, CTU2, HSP90AA4P, MTHFD2L, POLE3, EFHC2, KBTBD7, GCSAM, FABP5P3, TUBA1B,
HDHD5, ANAPC1, NEMP1, PIMREG, SLC25A37, ARMC6, PSMG1, PINLYP, FKBP11, DHX37, POLD3, SPC25, CDK1, KCNQ5, RPGRIP1L, POLG2, CDCA7L, MOB3B, IGFBP2, DTYMK, PUS7, AKR1C1, DDX12P, DDX11, CXCL14,
UCN2, ATAD3C, RUMY4, GFUS, DUS3L, MYH9, CCDC18, GEMIN5, SMIM10L2A, SULT1A3, AADAT, NCAPH2, SSRP1, PIGQ, PSMC3IP, PARVB, NDC1, AARS2, AKR1C2, FOXRED2, FZD2, RXYLT1, FARS2, PNPT1, TIMELESS,
CHAC2, EPGN, FANCL, PRKDC, TOE1, PTMA, EMC9, NOC4L, TOMM22, SRSF7, KIF15, CBR1, PFAS, ADAM15, CCDC152, FANCA, PROCR, TMEM263, CDC25C, CRACR2A, GPI, WRAP53, MRPS2, NEU3, MICALL1,
PDK3, HASPIN, ISY1, SLC7A8, SPINDOC, RAD51D, QTRT1, MCMBP, LDHB, PKM, NUDT10, EPN3, PAGR1, IFT122, NRGN, PDIA4, SOX6, CENPI, EZH2, NAA50, CLUH, CHRNA5, CAPNS2, STAR, ASF1B,
DHX34, OSBPL7, MCM6, ESCO2, CYP24A1, H2AZ1, GNG11, RNASEH2A, EXOSC2, GPSM2, CKMT1B, ALMS1, POLD2, COQ8A, NABP2, WDR76, NOP14, CBR3, HSPA9, BUB1, DUT, HMGB2, GDPD2, TTLL12, EPHX1,
CDCA8, CLSPN, TRIM65, MUTYH, NELL2, IFT57, SHQ1, PRXL2C, KAT14, GEMIN4, TOP2A, H2AZ2, LNP1, ZNF280B, CC2D2A, METTL8, LSM5, CACYBP, TRIP13, DDIAS, THUMPD2, ISM1, SNRNP40, KIF14, RFC4,
IL33, SLC16A7, MIX23, IDNK, CDCA3, OVOL2, MBNL3, TRA2B, NR2C2AP, SULT1A2, RNASEH1, CMSS1, PGM1, SH2D5, BDKRB1, CA12, TOMM40, UBE2S, RRM1, CKS1B, LSM7, MND1, FAM81A, DNER, MKI67,
PIF1, APLN, RAD54L, HIRA, SAMD5, CHEK2, TLL1, RPS2, RRP1, FANCD2, RUMY3, OSBPL5, AFF1, SNRNP25, CIP2A, POLR1E, PDSS1, CLDN11, NT5C, EDNRA, PPRC1, NUP107, ALKBH2, H2AX, THNSL1,
GALNT14, ALDH16A1, NUFIP1, G6PD, CHAF1B, BRIP1, TP63, UBE2T, DOCK10, GSDMD, ETV5, RPF2, CTNNAL1, ARRB2, PAN2, CKAP2, KPNA2, PRPS1, SLC7A5, WDR77, CENPL, EXOSC9, GRK6, FBL, MSH2,
PRUNE2, AMD1, CSPG4, CKAP2L, MTHFD1, NKX1-2, NDUFAF4, FDXR, E2F8, DEPDC1B, PDPN, GLUL, ARL9, CCNE2, SCAP, CENPA, SMC2, WDR35, DYNC2I2, COQ2, HAUS8, CENPF, S100A2, BCL2, PEMT,
HNRNPD, OAS3, PRR22, DIPK2A, IQGAP3, NETO2, XRCC3, KRT222, DMC1, CENPP, NRG1, RSAD1, SLC43A1, PHB2, HAT1, KCNS2, MRPS12, HIRIP3, SULT1A4, UBE2C, TEX30, ANKRD45, GCNT1, RBM14-RBM4, CDKN2C,
KRT5, RPIA, SRSF1, SLFN11, FOS, NOL6, ZWILCH, CDK16, DCLRE1B, ARHGEF19, LRRC34, NAPA, MDH1B, GINS1, BBS5, TIMM9, LYPD6B, ISY1-RAB43, PUS1, GGACT, PRPF40B, LSM6, GTF2H3, TMEM177, URB1,
MTFR2, HNRNPA1, FKBP5, SYT8, MSH6, PALD1, COL18A1, SH2B3, SDHAF3, DLK2, SUGCT, SAC3D1, RFWD3, PTGS1, FAT2, NCAPG, FZD1, PARPBP, PASK, SCN2B, KIF20A, THSD1, SFXN2, ALDH18A1, AHCY,
TFDP3, ERCC6L, RMI1, GSR, HELLS, POSTN, EMP2, CHCHD4, LRPPRC, ACTR3B, NCAPG2, SHCBP1, PCNA, ANKRD33B, NCS1, PRC1, WDR5, TEAD4, KNSTRN, THBS3, PTTG2, SUCLG2, RBM14, DLGAP5, UBE3D,
TFAP4, MCM3, NR1H3, CENPS-CORT, PPAN-P2RY11, PNO1, AP1G2, DDX41, CCNB1, LRR1, POLA2, FASN, PTTG3P, SCARB1, TBC1D31, TCTN1, BBS1, P2RY1, SKP2, KIFC1, STAC, STIL, ELAVL2, CDKL1, MOCOS,
ALDH4A1, CDKN3, TSHZ1, OAZ1, MCM2, PBK, EXOSC5, ANAPC5, NCAPD3, ASL, SORD, DYNC2H1, FXN, CCNB1IP1, TICRR, PRRC2A, ANO1, BTF3, RPS6KA4, TRABD, PLA2G4A, CELF2, MIS18A, GRWD1, CCDC74A,
SMIM10, SNRPA, POLD1, BOP1, OLFML2A, PRIM1, RFC3, RANBP1, SLC25A40, SUV39H2, CENPW, LPXN, CBX2, TOPBP1, FAM241A, AAAS, BCAM, TLR3, TRAP1, PACRGL, MXD3, CRKL, RRP1B, PALMD, E2F2,
RRP8, CDC25A, BLMH, SLF1, UGT8, LRRCC1, FANCG, TIMM21, THADA, TTYH2, SMC1A, CCP110, KNL1, KIF4B, HILPDA, LRRC45, SLC35D4, SYK, QDPR, CEP78, DNAH14, SPC24, ZNF296, SIMC1, LPCAT3,
RAD51C, STK32B, RUMY2, CAD, HROB, NAT10
